ICD10:Q751
Homo sapiens, DISEASES (Jensen lab), knowledge channel; confidence from 1 to 5

Genes annotated directly (1):
- FGFR2 (fibroblast growth factor receptor 2): confidence 5, MedlinePlus
